hydroxyhydroquinone
Homo sapiens, Harmonizome dataset CTD Gene-Chemical Interactions

Link: http://ctdbase.org/detail.go?type=chem&acc=C013038
Set type: chemical
Association: gene-chemical associations by manual literature curation
Measurement: association by literature curation

Genes (15):
CCL11, CCL2, CCL3, CCL4, CCL5, CSF1R, CSF2, CXCL8, CYP2E1, GYPA, IFNG, IL10, IL6, TFRC, TOP2A
